Organism: Homo sapiens
Source: Harmonizome dataset GeneRIF Biological Term Annotations
Set type: biological term
Association: gene-biological term associations from literature-supported statements describing functions of genes
Measurement: association by literature curation

Genes (8):
- DUSP1 (dual specificity phosphatase 1)
- MAPK1 (mitogen-activated protein kinase 1)
- MAPK8 (mitogen-activated protein kinase 8)
- MUC5AC (mucin 5AC, oligomeric mucus/gel-forming)
- MYD88 (MYD88 innate immune signal transduction adaptor)
- PAK4 (p21 (RAC1) activated kinase 4)
- TLR4 (toll like receptor 4)
- TRAF6 (TNF receptor associated factor 6)

Set: pathwayleading
